Relations of Homo sapiens DDX3P3 in curated interaction databases, through Pathway Commons

DDX3P3 interacts with TRIM25 (BioGRID) [PMID 29117863].